peridontitis upregulated
Homo sapiens, miEAA, Published Diseases mature

microRNAs (130):
- hsa-miR-106a-3p
- hsa-miR-10b-3p
- hsa-miR-10b-5p
- hsa-miR-1200
- hsa-miR-1205
- hsa-miR-1206
- hsa-miR-1226-5p
- hsa-miR-1228-5p
- hsa-miR-1231
- hsa-miR-124-3p
- hsa-miR-1245a
- hsa-miR-1255b-5p
- hsa-miR-1256
- hsa-miR-1266-5p
- hsa-miR-1277-3p
- hsa-miR-1283
- hsa-miR-1285-3p
- hsa-miR-1289
- hsa-miR-1295a
- hsa-miR-1301-3p
- hsa-miR-130b-3p
- hsa-miR-134-5p
- hsa-miR-135b-3p
- hsa-miR-136-5p
- hsa-miR-138-2-3p
- hsa-miR-140-3p
- hsa-miR-1469
- hsa-miR-146b-3p
- hsa-miR-1471
- hsa-miR-148b-5p
- hsa-miR-149-3p
- hsa-miR-152-3p
- hsa-miR-153-3p
- hsa-miR-181c-3p
- hsa-miR-1908-5p
- hsa-miR-192-3p
- hsa-miR-200b-5p
- hsa-miR-200c-5p
- hsa-miR-208a-3p
- hsa-miR-208b-3p
- hsa-miR-20a-3p
- hsa-miR-21-3p
- hsa-miR-212-3p
- hsa-miR-214-3p
- hsa-miR-216a-5p
- hsa-miR-22-3p
- hsa-miR-222-5p
- hsa-miR-24-1-5p
- hsa-miR-25-5p
- hsa-miR-28-3p
- hsa-miR-301b-3p
- hsa-miR-302c-5p
- hsa-miR-30d-5p
- hsa-miR-31-5p
- hsa-miR-320d
- hsa-miR-33b-5p
- hsa-miR-342-3p
- hsa-miR-363-5p
- hsa-miR-367-3p
- hsa-miR-369-5p
- hsa-miR-379-3p
- hsa-miR-410-3p
- hsa-miR-425-3p
- hsa-miR-431-5p
- hsa-miR-448
- hsa-miR-450b-5p
- hsa-miR-455-3p
- hsa-miR-485-5p
- hsa-miR-487b-3p
- hsa-miR-490-3p
- hsa-miR-490-5p
- hsa-miR-491-3p
- hsa-miR-491-5p
- hsa-miR-498-5p
- hsa-miR-499a-5p
- hsa-miR-501-3p
- hsa-miR-509-5p
- hsa-miR-510-5p
- hsa-miR-512-5p
- hsa-miR-514a-3p
- hsa-miR-518d-5p
- hsa-miR-518f-3p
- hsa-miR-519a-5p
- hsa-miR-519c-5p
- hsa-miR-519e-5p
- hsa-miR-520a-5p
- hsa-miR-520d-5p
- hsa-miR-523-3p
- hsa-miR-541-3p
- hsa-miR-542-3p
- hsa-miR-548f-3p
- hsa-miR-548p
- hsa-miR-555
- hsa-miR-556-5p
- hsa-miR-559
- hsa-miR-562
- hsa-miR-563
- hsa-miR-564
- hsa-miR-575
- hsa-miR-589-3p
- hsa-miR-589-5p
- hsa-miR-590-5p
- hsa-miR-593-5p
- hsa-miR-596
- hsa-miR-602
- hsa-miR-604
- hsa-miR-611
- hsa-miR-621
- hsa-miR-623
- hsa-miR-628-5p
- hsa-miR-630
- hsa-miR-641
- hsa-miR-646
- hsa-miR-647
- hsa-miR-654-5p
- hsa-miR-663a
- hsa-miR-671-5p
- hsa-miR-675-5p
- hsa-miR-770-5p
- hsa-miR-875-3p
- hsa-miR-885-3p
- hsa-miR-890
- hsa-miR-891a-5p
- hsa-miR-920
- hsa-miR-921
- hsa-miR-92b-5p
- hsa-miR-933
- hsa-miR-936
- hsa-miR-938
- hsa-miR-95-3p
